Gene set: STAT transcription factor, coiled coil
Species: Homo sapiens
Database: Harmonizome dataset InterPro Predicted Protein Domain Annotations
Link: https://www.ebi.ac.uk/interpro/entry/IPR015988
Set type: protein domain
Association: protein-protein domain associations by sequence similarity to domain signatures
Measurement: association by computational motif search

Genes (7):
STAT1, STAT6, STAT5B, STAT5A, STAT3, STAT4, STAT2
